Gene list: absent tail
Species: Mus musculus (genes given as human orthologs)
Database: Harmonizome dataset MPO Gene-Phenotype Associations
Description: completely lacking the appendage at the caudal end of the vertebral column (Mammalian Phenotype Ontology, MP_0003456)
Link: http://www.informatics.jax.org/searches/Phat.cgi?id=MP:0003456
Set type: phenotype
Association: gene-phenotype associations from phenotyping studies of knockout mice
Measurement: association by various assays depending on phenotype

Genes (11):
NOG PCSK5 PTK7 TBXT NOTO MSGN1 SP8 CYP26A1 WNT3A RPL38 GDF11
